PMC2727709__F1
Homo sapiens, Harmonizome dataset PFOCR Pathway Figure Associations 2024

Multiple previously established signaling cascades in activated mast cells with quantitative proteomic data from MCP5 cells represented as heatmap bars beside individual proteins (Pathway Figure Optical Character Recognition, )

Study: PMC2727709
Link: https://pfocr.wikipathways.org/figures/PMC2727709__F1.html
Set type: pathway
Association: protein-pathway associations extracted from figures in published literature
Measurement: association by literature curation

Genes (10):
- BTK (Bruton tyrosine kinase)
- PC (pyruvate carboxylase)
- FYN (FYN proto-oncogene, Src family tyrosine kinase)
- LYN (LYN proto-oncogene, Src family tyrosine kinase)
- SRC (SRC proto-oncogene, non-receptor tyrosine kinase)
- IL3 (interleukin 3)
- TYK2 (tyrosine kinase 2)
- GRB2 (growth factor receptor bound protein 2)
- GAB2 (GRB2 associated binding protein 2)
- SYK (spleen associated tyrosine kinase)
